microRNA set: CTC-524C5.2
Species: Homo sapiens
Database: miEAA, NPInter precursor

microRNAs (1):
hsa-mir-421
